Organism: Homo sapiens
Source: miEAA, miRWalk GO mature

microRNAs (31):
- hsa-let-7b-5p
- hsa-miR-1-3p
- hsa-miR-101-3p
- hsa-miR-103a-3p
- hsa-miR-106b-5p
- hsa-miR-124-3p
- hsa-miR-128-3p
- hsa-miR-130a-3p
- hsa-miR-130b-3p
- hsa-miR-132-3p
- hsa-miR-137-3p
- hsa-miR-155-5p
- hsa-miR-181a-5p
- hsa-miR-183-5p
- hsa-miR-185-5p
- hsa-miR-18a-5p
- hsa-miR-195-5p
- hsa-miR-216a-5p
- hsa-miR-224-5p
- hsa-miR-26a-5p
- hsa-miR-29a-3p
- hsa-miR-29b-3p
- hsa-miR-29c-3p
- hsa-miR-30a-5p
- hsa-miR-330-3p
- hsa-miR-33a-5p
- hsa-miR-34a-5p
- hsa-miR-375-3p
- hsa-miR-484
- hsa-miR-608
- hsa-miR-93-3p

microRNA set: GO0051489 regulation of filopodium assembly
